# TBK1 (TANK binding kinase 1)

Organism: Homo sapiens
Source: KEA3, PIPs library
Content: binding partners predicted by PIPs

Interacting proteins (9):
- GRAP (GRB2 related adaptor protein)
- GRB2 (growth factor receptor bound protein 2)
- PDGFRB (platelet derived growth factor receptor beta)
- PPID (peptidylprolyl isomerase D)
- RELA (RELA proto-oncogene, NF-kB subunit)
- SH3KBP1 (SH3 domain containing kinase binding protein 1)
- WAS (WASP actin nucleation promoting factor)
- WASL (WASP like actin nucleation promoting factor)
- WIPF1 (WAS/WASL interacting protein family member 1)
